# ALENDRONATE SODIUM

Organism: Homo sapiens
Source: DGIdb

Targets (11):
- ESR2 (estrogen receptor 2): PharmGKB
- CYP19A1 (cytochrome P450 family 19 subfamily A member 1): NCI
- DKK1 (dickkopf Wnt signaling pathway inhibitor 1): PharmGKB
- PTPRC (protein tyrosine phosphatase receptor type C): DTC
- PLAU (plasminogen activator, urokinase): NCI
- IL11 (interleukin 11): NCI
- VDR (vitamin D receptor): NCI, PharmGKB
- MVK (mevalonate kinase): PharmGKB
- SOST (sclerostin): PharmGKB
- PTPN4 (protein tyrosine phosphatase non-receptor type 4): TEND
- FDPS (farnesyl diphosphate synthase): inhibitor; ChEMBL, GuideToPharmacology, TALC, TEND, TTD, TdgClinicalTrial
